# negative regulation of RIG-I signaling pathway (GO:0039536)

Organism: Mus musculus
Source: miEAA, GO Annotations indirect mature

microRNAs (15):
mmu-let-7b-5p, mmu-miR-188-5p, mmu-miR-363-5p, mmu-miR-467f, mmu-miR-1199-5p, mmu-miR-1195, mmu-miR-3089-5p, mmu-miR-5135, mmu-miR-876-5p, mmu-miR-324-3p, mmu-miR-149-5p, mmu-miR-298-5p, mmu-miR-466f-3p, mmu-miR-709, mmu-miR-375-3p
